Plasmablasts, Lymph node
Mus musculus, singleCellBase

Papers: A Potently Neutralizing Antibody Protects Mice against SARS-CoV-2 Infection
Tissue: Lymph node

Markers, PMID 32591393 (10):
Xbp1 Cd79b Cd79a Cdca3 Mki67 Ccna2 Cdk1 Top2a Fkbp11 Sdc1
